Organism: Homo sapiens
Source: Enrichr library lncHUB lncRNA Co-Expression
Set type: genes whose expression correlates most with the named gene across public RNA-seq samples
Resource: https://amp.pharm.mssm.edu/lnchub/

Genes (100):
ENSA, ESR1, KCTD6, DNAJC12, TBC1D9, AAGAB, TCEAL3, ICA1, TSPAN13, ATP1A4, EFHD1, TCEAL1, INSYN2A, MAGED2, FAM241A, AFF3, ATRIP, MINDY1, PKIB, RERG, GPATCH2, GATA3, XBP1, TCEAL4, RABEP1,
ANXA9, KDM4B, ZNF552, DEGS2, ATOSA, SNCG, NKAIN1, PLEKHF2, ATP6AP1, IRX5, TTC39A, EVL, FSIP1, COX6C, GGPS1, FOXA1, MLPH, SIDT1, PRLR, MORF4L2, CACNB3, KCNE4, UPK2, HCAR1, PRRT3,
KRT19, HACD3, NBPF4, HEBP1, EOLA2, SCUBE2, PPP1R37, TTC8, ABCD3, N4BP3, VAV3, CRABP2, FGD3, AGR3, CIB3, ASB13, LMX1B, ZNF703, MRPS30, RGL2, ZNF396, PCP2, NBPF6, DCPH1, C5AR2,
SSH3, TLE3, GFRA1, TMEM25, SLC35D4, SLC39A6, ELP2, KIFC2, EOLA1, PLCD4, KCNJ3, TRPS1, ZNF823, RMND1, ADIRF, BCAT2, COMMD3, BTRC, GALNT6, BMPR1B, SH3GLB2, CEP15, UGCG, PPM1J, C17orf58

Gene list: GATA3-AS1
